# cortisone reductase deficiency

Organism: Homo sapiens
Source: GenCC gene-disease validity submissions

Genes (2):
- H6PD (hexose-6-phosphate dehydrogenase/glucose 1-dehydrogenase): supportive (autosomal dominant, Orphanet) PMID:18628520
- HSD11B1 (hydroxysteroid 11-beta dehydrogenase 1): supportive (autosomal dominant, Orphanet) PMID:21325058

Identifier: MONDO:0000193
